Organism: Homo sapiens
Source: Alliance of Genome Resources disease annotations
Further genes annotated only to more specific terms: 430
Evidence codes: IAGP association of genotype and phenotype; IDA direct assay; IEA electronic annotation; IEP expression pattern; IMP mutant phenotype

Associated genes (84):
- ABCB1 (ATP binding cassette subfamily B member 1): implicated, IAGP PMID:19752884
- AGER (advanced glycosylation end-product specific receptor): implicated, IAGP PMID:24619131 | marker, IEP PMID:18058469
- AKT1 (AKT serine/threonine kinase 1): implicated, IAGP PMID:17611497 | marker, IEP PMID:17892507
- ANG (angiogenin): implicated, IMP PMID:9539780 | marker, IEP PMID:15776477; IEP PMID:9748135
- ANXA1 (annexin A1): marker, IEP PMID:20353277
- AR (androgen receptor): marker, IEP PMID:14555518
- AREG (amphiregulin): marker via orthology, IEA based on Areg (Rno)
- BCL2 (BCL2 apoptosis regulator): marker, IEP PMID:18430249; IEP PMID:18427947 | implicated, IAGP PMID:17908970
- BCL2L1 (BCL2 like 1): implicated, IMP PMID:17675586
- BIRC5 (baculoviral IAP repeat containing 5): implicated, IDA PMID:17240580 | marker, IEP PMID:17086357; IEP PMID:18227733; IEP PMID:18451232
- BRCA2 (BRCA2 DNA repair associated): implicated, IAGP PMID:18042939; IAGP PMID:8524414
- CASP6 (caspase 6): marker, IEP PMID:10574243 | implicated, IMP PMID:15210759
- CCND1 (cyclin D1): implicated, IAGP PMID:18194538 | marker, IEP PMID:15647071
- CCND2 (cyclin D2): implicated, IDA PMID:11289162; IDA PMID:17549626
- CCND3 (cyclin D3): implicated, IAGP PMID:19142864
- CD44 (CD44 molecule (IN blood group)): marker, IEP PMID:18091389
- CDH1 (cadherin 1): implicated, IDA PMID:18210882 | marker, IEP PMID:18225549
- CDKN1A (cyclin dependent kinase inhibitor 1A): marker, IEP PMID:16537179 | implicated, IAGP PMID:18174243
- CDKN2A (cyclin dependent kinase inhibitor 2A): implicated, IAGP PMID:15879498; IDA PMID:23712779 | marker, IEP PMID:8686738
- CHD4 (chromodomain helicase DNA binding protein 4): marker, IEP PMID:29305962
- CLU (clusterin): implicated, IMP PMID:22613415 | marker, IEP PMID:17203891
- CRKL (CRK like proto-oncogene, adaptor protein): marker, IEP PMID:16391854
- CTNNA1 (catenin alpha 1): marker, IEP PMID:11431364; IEP PMID:17223851
- CTNNB1 (catenin beta 1): marker, IEP PMID:16707478; IEP PMID:17223851
- ERBB2 (erb-b2 receptor tyrosine kinase 2): marker, IEP PMID:17119686; IEP PMID:18427947; IEP PMID:18269779 | implicated, IMP PMID:16609042; IDA PMID:18245541; IAGP PMID:18264744
- ERBB3 (erb-b2 receptor tyrosine kinase 3): marker, IEP PMID:17465220 | implicated, IAGP PMID:18182100
- ERBB4 (erb-b2 receptor tyrosine kinase 4): implicated, IAGP PMID:18182100; IAGP PMID:18094435 | marker, IEP PMID:17465220
- ERCC2 (ERCC excision repair 2, TFIIH core complex helicase subunit): implicated, IAGP PMID:19307510
- ESR1 (estrogen receptor 1): implicated, IAGP PMID:19028706
- ESR2 (estrogen receptor 2): marker, IEP PMID:24047421; IEP PMID:18234277
- FASLG (Fas ligand): marker, IEP PMID:10640988 | implicated, IAGP PMID:17183065
- FHIT (fragile histidine triad diadenosine triphosphatase): marker, IEP PMID:17164758 | implicated, IAGP PMID:10930803
- FLT1 (fms related receptor tyrosine kinase 1): marker, IEP PMID:12910290; IEP PMID:11857378
- FOSL1 (FOS like 1, AP-1 transcription factor subunit): marker, IEP PMID:17254320
- FOXC1 (forkhead box C1): implicated, IDA PMID:20056007; IDA PMID:20338046
- FUT2 (fucosyltransferase 2 (H blood group)): marker via orthology, IEA based on Fut2 (Rno)
- GSTM1 (glutathione S-transferase mu 1): implicated, IAGP PMID:17624589; IAGP PMID:18080216
- HIF1A (hypoxia inducible factor 1 subunit alpha): marker, IEP PMID:17245699; IEP PMID:19064988
- HOXB13 (homeobox B13): implicated, IDA PMID:19250546 | marker, IEP PMID:17453342
- IGF2 (insulin like growth factor 2): marker via orthology, IEA based on Igf2 (Rno)
- IL13 (interleukin 13): implicated, IAGP PMID:18989750; IMP PMID:17438063
- IL6 (interleukin 6): implicated, IAGP PMID:11426023
- JUP (junction plakoglobin): marker, IEP PMID:11276001 | implicated, IDA PMID:7604000
- KAT6A (lysine acetyltransferase 6A): marker, IEP PMID:25220592
- KDM4C (lysine demethylase 4C): implicated, IMP PMID:23129632 | marker, IEP PMID:19784073
- KDM5B (lysine demethylase 5B): marker, IEP PMID:10336460
- KISS1 (KiSS-1 metastasis suppressor): marker, IEP PMID:16320113; IEP PMID:17914099
- KIT (KIT proto-oncogene, receptor tyrosine kinase): marker, IEP PMID:14669790; IEP PMID:17848740; IEP PMID:21388062; 1 more
- KLK10 (kallikrein related peptidase 10): marker, IEP PMID:12087468; IEP PMID:17585892 | implicated, IDA PMID:19150938
- KRAS (KRas proto-oncogene, GTPase): implicated, IAGP PMID:3627975
- MAD1L1 (mitotic arrest deficient 1 like 1): implicated, IAGP PMID:11423979
- MAP2K4 (mitogen-activated protein kinase kinase 4): implicated, IAGP PMID:19404734
- MCPH1 (microcephalin 1): marker, IEP PMID:20632086
- MMP13 (matrix metallopeptidase 13): marker, IEP PMID:18373849
- MMP2 (matrix metallopeptidase 2): implicated, IAGP PMID:17851253 | marker, IEP PMID:17642161; IEP PMID:15538048; IEP PMID:16949931
- MMP9 (matrix metallopeptidase 9): implicated, IMP PMID:21159820; IAGP PMID:23570558 | marker, IEP PMID:15538048; IEP PMID:18172859; IEP PMID:21151179
- MYC (MYC proto-oncogene, bHLH transcription factor): implicated via orthology, IEA based on Myc (Rno)
- PAK2 (p21 (RAC1) activated kinase 2): implicated, IDA PMID:22886747
- PCNA (proliferating cell nuclear antigen): marker, IEP PMID:8098267
- PRKCA (protein kinase C alpha): marker, IEP PMID:15454252; IEP PMID:17965220 | implicated, IMP PMID:9474241
- PTGES (prostaglandin E synthase): marker, IEP PMID:16353170
- PTGS2 (prostaglandin-endoperoxide synthase 2): marker, IEP PMID:18334709; IEP PMID:14605950; IEP PMID:18612134
- PTK2 (protein tyrosine kinase 2): implicated, IAGP PMID:16457699 | marker, IEP PMID:16136050
- RAD50 (RAD50 double strand break repair protein): implicated, IMP PMID:11373271; IAGP PMID:16474176
- RB1 (RB transcriptional corepressor 1): marker, IEP PMID:1567185 | implicated, IAGP PMID:11108660
- RELA (RELA proto-oncogene, NF-kB subunit): implicated, IMP PMID:16322341 | marker, IEP PMID:16728586
- SOCS1 (suppressor of cytokine signaling 1): implicated, IDA PMID:15361843
- SOCS2 (suppressor of cytokine signaling 2): marker, IEP PMID:17651480
- SOD1 (superoxide dismutase 1): marker via orthology, IEA based on Sod1 (Rno)
- SOD2 (superoxide dismutase 2): implicated, IDA PMID:15168344
- SRC (SRC proto-oncogene, non-receptor tyrosine kinase): implicated, IDA PMID:19830888
- ST14 (ST14 transmembrane serine protease matriptase): marker, IEP PMID:17163404
- STAT5A (signal transducer and activator of transcription 5A): marker, IEP PMID:15609129; IEP PMID:16133357
- SULT1A1 (sulfotransferase family 1A member 1): implicated, IAGP PMID:12373301; IAGP PMID:15377847; IDA PMID:16328031; 1 more
- TERT (telomerase reverse transcriptase): implicated, IAGP PMID:17848914; IDA PMID:17974999 | marker, IEP PMID:14654933; IEP PMID:17616810
- TFF1 (trefoil factor 1): marker, IEP PMID:16267614
- TIMP2 (TIMP metallopeptidase inhibitor 2): marker, IEP PMID:17240786; IEP PMID:17642161
- TIMP4 (TIMP metallopeptidase inhibitor 4): implicated, IMP PMID:9190892
- TNFRSF10A (TNF receptor superfamily member 10a): marker, IEP PMID:16033835
- TOP2A (DNA topoisomerase II alpha): marker, IEP PMID:19996222 | implicated, IAGP PMID:18465341; IAGP PMID:18702822
- TP53 (tumor protein p53): implicated, IAGP PMID:2250913; IAGP PMID:18230179
- TYMP (thymidine phosphorylase): marker, IEP PMID:16854285
- VEGFA (vascular endothelial growth factor A): implicated, IMP PMID:19567820 | marker, IEP PMID:19722158
- XRCC1 (X-ray repair cross complementing 1): implicated, IAGP PMID:16596326; IAGP PMID:19051060; IAGP PMID:17381415

Shown not to apply (6):
- AGER : not implicated, IAGP PMID:22497255
- JUP : not marker, IEP PMID:17008277
- MMP9 : not implicated, IAGP PMID:20725776
- SHMT1 (serine hydroxymethyltransferase 1)
- SULT1A1 : not implicated, IAGP PMID:16080486; IAGP PMID:16637266
- XRCC1 : not implicated, IAGP PMID:16963196

Disease: breast disease
A disease of anatomical entity that is located in the breast.
Identifier: DOID:3463
Synonyms: breast diseases; endocrine breast disease; endocrine breast diseases
Parent terms: is a skin disease
Child terms with annotated genes: ulnar-mammary syndrome (1); mastitis (3); gynecomastia (7); Amastia (1); Breast Neoplasms (500)
